positive regulation of ceramide biosynthetic process
Bos taurus, Gene Ontology annotations

Any process that activates or increases the frequency, rate or extent of ceramide biosynthetic process.

Identifier: GO:2000304
Synonyms: positive regulation of ceramide anabolism; positive regulation of ceramide biosynthesis; positive regulation of ceramide formation; positive regulation of ceramide synthesis
Parent terms: is a positive regulation of sphingolipid biosynthetic process; is a regulation of ceramide biosynthetic process
Regulates: positively regulates ceramide biosynthetic process
Aspect: biological process
Evidence codes: IBA biological aspect of ancestor; IEA electronic annotation

Genes annotated directly (1):
- PLA2G6 (phospholipase A2 group VI): involved in, IBA

Genes annotated directly: involved in, IEA (4):
PRKCD SIRT3 SPHK2 ENPP7
